Organism: Rattus norvegicus
Source: Rat Genome Database disease ontology annotations
Evidence codes: ISO sequence orthology

Genes annotated directly (1):
- mt-Nd3 (NADH dehydrogenase 3, mitochondrial): ISO from ClinVar PMID:11456298

Disease: mitochondrial type mitochondrial complex I deficiency 1
A mitochondrial type mitochondrial complex I deficiency that has material basis in mutation in MTND3 in the mitochondrial genome.
Identifier: DOID:0112101
Synonyms: MC1DM1
Parent terms: is a mitochondrial type mitochondrial complex I deficiency
